# GTEx AdiposeTissue 20-29 vs 50-59

Organism: Homo sapiens
Source: Enrichr library GTEx Aging Signatures 2021
Set type: genes differentially expressed between older and younger samples
Resource: https://gtexportal.org/

Up-regulated or higher (250):
ABCB5, ACTA2-AS1, ADGRG4, ADGRG5, AKR1B15, ALPK2, ALX1, ANKRD36BP2, APOBEC3H, ART4, ATP6V0D2, BEND4, BIRC7, BPIFB1, BPIFB4, BRINP1, C20orf203, CALCR, CASP12, CCL16, CCL19, CCN5, CD1C, CD1E, CD40LG,
CD70, CDH10, CDH8, CDHR4, CDKN2A, CEMIP, CHIT1, CHRNA1, CIBAR2, CLEC4F, CLRN3, CMKLR2, CNGA3, CNNM1, CNTNAP4, COL11A1, COL22A1, COMP, CPEB1-AS1, CRTAC1, CTHRC1, CXCL10, CXCL11, CXCL9, CXCR4,
DCAF12L2, DIRAS2, DLX6, DMRT3, DNAJC5B, DNASE2B, DOCK4-AS1, DPEP1, DPP4-DT, DUXAP8, EDA2R, ELAVL2, EMX2, EOMES, ESRG, EYA4, EZHIP, F2RL2, FAM133A, FAM138B, FAM177B, FAM180B, FAM30A, FASLG, FCRL5,
FGF14, FGF20, FLJ16779, FMO3, FOXO6-AS1, FRMD7, FTH1P22, GABRA4, GABRP, GALNT8, GBP7, GDF15, GDNF, GPAA1P1, GPR15, GPR174, GPRIN2, GREM1, GREM1-AS1, GRIA2, GRID1-AS1, GRM7, GZMH, H1-3, HAO2,
HCN1, HKDC1, HLA-DQA2, HMGA2-AS1, HNF4G, HOTAIR, HOXA11, HOXA11-AS, HOXA13, HOXC10, HOXD10, HOXD13, HOXD9, HS6ST3, IFITM4P, IFNG, IFNLR1, IL34, INSM1, ITGBL1, JCHAIN, JSRP1, KCNIP1, KCNJ6, KCNK2,
KIAA1755, KIR3DL1, KIR3DX1, KRT36, KRTAP13-4, LHX9, LINC00645, LINC00892, LINC00922, LINC00996, LINC01010, LINC01028, LINC01068, LINC01124, LINC01139, LINC01142, LINC01260, LINC01374, LINC01450, LINC01474, LINC01781, LINC02139, LINC02518, LINC02881, LINC02891,
LINC02930, LMO3, LNCTAM34A, LOC100420839, LOC100506725, LOC101927392, LOC101928850, LOC101929130, LOC105375166, LOC105375903, LOC107986163, LOC107986898, LOC339260, LRRTM4, LTO1P1, LY9, MAS1L, MATK, MMP27, MMP7, MS4A14, MS4A2, MTHFD2P1, MTND4P23, MTND5P25,
MXRA5Y, MZB1, NALCN, NAP1L6P, NPM1P25, NUGGC, ODAD2, P2RX6, PANTR1, PAX3, PCDHA2, PCDHA5, PLA2G7, PLAC4, PLGLB1, PNLIPRP3, POU3F3, PPP4R4, PRKG2, PRRG3, PTCHD4, PTGFR, PURPL, PYHIN1, RASL11B,
RASSF9, RBBP8P1, RGS1, RN7SL69P, ROBO2, RPL21P65, RPS17P1, RPSAP36, SAILR, SCIN, SEC24AP1, SEMA3E, SERPINA10, SFRP2, SH2D1A, SHOX2, SIM1, SLAMF7, SLC6A15, SLN, SP5, SPP1, SSTR5, STMN2, SULT1C2,
SUPT20HL1, TAC3, TBX21, TCEAL2, THEMIS, TM4SF19, TMEM119, TMEM130, TMEM196, TMSB15A, TNFRSF13B, TNFRSF17, TRAT1, TREM2, TRIM50, TSC22D1-AS1, TTC16, UBE2D3P3, UTS2, VN1R85P, VWDE, XCL1, XKRX, ZDHHC20P1, ZNF385B

Down-regulated or lower (250):
ABCC11, ACSL1, ACVR1C, ADAMTS4, ADAMTS9-AS1, ADH4, ADIPOQ, ADRB3, AGPAT2, ALDH1L1, ALK, AMN, ANKRD20A8P, ANKRD53, APOB, APOL4, ARC, ASPNAT, ASS1P3, AZGP1, AZGP1P1, C11orf86, C11orf91, C20orf141, C2orf66,
CA3, CALCA, CCK, CCL2, CCL20, CCL7, CD300E, CDH20, CES4A, CHIAP2, CIDEA, CIDEC, CISH, CLDN2, CPA2, CPN2, CSF3, CSN1S1, CSPG5, CXCL5, CYP1A2, CYP2U1-AS1, CYP4F32P, CYP4F35P, DAW1,
DEFB132, DGAT2, DNAH9, DNAJB5-DT, DUSP4, ECEL1, ECHDC3, EGFLAM, ELOVL6, EREG, F5, FAM240C, FASN, FCN2, FCN3, FFAR4, FGFRL1, FIBCD1, FNDC4, FOSB, FOSL1, FOXN4, G0S2, GABRQ, GCM1,
GGCT, GLIS1, GLUL, GNAT1, GPR37, GPT, GPT2, GSTM1, GYG2, HAS1, HAS2, HCAR2, HCAR3, HEPACAM, HMOX1, HMX3, IGF1, IGLON5, IL1B, IL1R2, IL6, KCNK9, KLB, KRT79, LAMB3,
LDHD, LDLR, LEFTY2, LGALS12, LIF, LIF-AS2, LILRA5, LINC00548, LINC00628, LINC01044, LINC01381, LINC01586, LINC01612, LINC01843, LINC02029, LINC02043, LINC02554, LIPE, LIPG, LNCOG, LOC100418723, LOC100506869, LOC100996696, LOC101927972, LOC105371730,
LOC340268, LPIN1, LPL, LPO, LRG1, LRRC9, LRRN4, LUCAT1, MC5R, MCEMP1, MDFI, MEST, MIR17HG, MIR22HG, MIR924HG, MMP19, MOCOS, MOGAT2, MRAP, MT1A, MT1B, MT1G, MT1H, MT1JP, MT1M,
MT1X, MT2A, MTARC1, MTND6P4, MUC7, MYF6, MYH14, NANOS1, NDRG4, NDUFB4P8, NNAT, NPPC, NR4A3, NTSR2, NWD2, NXPH4, OR52N5, PAX8, PC, PCK1, PGDP1, PI15, PIM1, PITX3, PLCXD1,
PLEKHG6, PNP, PNPLA3, PPIF, PPP1R1B, PRR18, PRRT4, PSAT1, PTCHD3, PTX3, QRFP, RASL10B, RBP4, RDH10, RN7SL124P, RN7SL236P, RN7SL473P, RN7SL600P, RNU2-28P, RPL18AP4, RTN4RL1, S100A12, SCD, SCEL, SELE,
SERPINB2, SHISAL2B, SIGLEC12, SLC16A10, SLC19A3, SLC1A3, SLC27A2, SLC38A8, SLC39A14, SLC7A10, SLC7A5, SOCS3, SOCS3-DT, SPACA6-AS1, SPINK2, SRCIN1, SSMEM1, STOX1, SULT4A1, TAC1, TBR1, TEX26-AS1, THBS1, THRSP, TMEM239,
TMEM52, TNFRSF12A, TNIP3, TNS4, TREH, TREML2, TREML3P, TRH, TRIB1, TRIM55, TRPM1, TTC36, TUBB2A, TUBB4B, TUBB6, UBASH3B, UCP1, UVRAG-DT, VEGFA, VEPH1, VSTM1, VTRNA1-3, WT1, WT1-AS, ZFP57
